Organism: Homo sapiens
Source: ChEA3 tissue library, circulatory
Content: genes co-expressed with the factor in samples of this tissue

Co-expressed genes (299):
PEX1 ZNF25 KIZ ZNF559 SPEF2 ZNF514 CFAP44 BMS1P2 ZNF594 RNPC3 DTWD1 ABCA9 ZNF559-ZNF177 CLHC1 FBXO3 ZNF44 SYNE1 VN1R1 ZMYM6 MLH3 KIF27 ZNF638 ZNF564 TRIQK ETFDH
IFT38 PTGR2 TBC1D32 CCDC144BP ZNF528 BTBD8 ZNF615 KDM4C ZNF441 ALMS1 FBXO32 ZNF429 LRRC49 JMY CCDC146 PDXDC2P TRPM7 FBXO25 PBX1 RUFY3 PPM1A MAPDA MIA2 APLF TUBE1
OXR1 MFSD8 PARGP1 ZNF160 TFDP2 ZRANB3 CC2D2A FER CPLANE1 CCDC171 PRDM5 SSPN SSBP2 IRAK1BP1 GOLGA8N TCP11L2 AC024560.3 CHMP1B2P ZDHHC17 HNMT CECR7 SH3YL1 MTURN ALG1L2 MTERF1
SHPRH CCDC66 TTC14 PHF3 ZC3H6 THAP6 CAPS2 ABCA6 ARHGEF9 RABGAP1L USP45 HIBCH CCDC14 KCNT2 PURA RNASEL ZFP28 IFT88 FRS2 ZNF91 TDRD3 WDR5B SOX5 SCRN3 IGIP
LINC00680 BEST3 ZNF471 HSDL2 NCOA2 LONRF1 UGGT2 POLR1HASP LAMA2 NPHP1 PRKG1 NPHP3 UBR2 ZNF470 EPHX2 BLTP1 RMDN1 CTC-493P15.2 CCDC90B NR1D2 ZNF248 LECT2 SNX13 STX17 AHSA2P
ABCA8 ZNF280D ZNF605 ERMARD BMPR1A GSTM2 PIBF1 BCLAF3 MIA3 IFT80 ZNF548 CLK4 CEP112 INPP4B WHAMMP2 CCDC91 ZNF83 RP11-12A20.7 SLC25A27 MXI1 GIN1 ZNF226 ZNF780B SHC4 BEND6
ZNF233 SPECC1 ZNF846 ZNF667 ZNF354B NDUFAF7 NHS ZNF782 HEMK2 ZSCAN30 POLI NBEAL1 CNTLN EMC2 KANSL1L OGT AMT MARK3 TSC1 RGPD6 DZIP3 AKAP9 TENT2 DRC8 ARMC2
USP33 SOS1 PPIP5K2 CYP4V2 BICRAL ANKRD26 PPWD1 ARNT DYNC2LI1 SLC22A25 ASH1L DET1 CEP70 SPATA6 RMDN2 MBD5 PPP1R12A KIAA0825 FBXL4 POTEC CEP350 NFX1 PYGO1 ZNF549 CARF
ECHDC2 CATSPERT FRA10AC1 MYO9A ASAH1 ZNF546 ZNF529 PGM5 C10orf53 EFCAB6 RP11-504P24.3 DMTF1 ABCA1 OGA OSBPL8 SCAPER CCDC122 RAD50 TCTN1 RXYLT1 MDH1B MTRNR2L12 CCDC180 ZNF37A CCDC144A
MAP4K3 ZNF626 BET1 GTF2IRD2B ZNF225 PIAS1 MON2 TBCK ZNF480 ZNF141 AP000857.2 WDR19 PPP5D1P RANBP3L SMIM8 MAML2 PPP1R12B PLEKHA5 ZNF776 ARHGAP10 CBLB USF3 AC069063.1 SLC13A4 STEAP2
CCDC39 HACD4 ZNF334 FGF7 SETMAR TPTEP1 MED13L ZNF197 RGPD8 ALG11 ASCC1 RNF103 ZKSCAN8 PER3 VPS13A DAAM1 ZNF808 ZBTB41 PNPLA4 CFAP69 NR3C1 S100PBP TTLL7 ATXN1 USP53
ZNF844 TMEM116 ZRANB1 EZH1 CEP120 TET1 RP11-1023L17.1 FBXL3 LYST ADH4 TMEM67 N4BP2L2 ECM2 RP11-157L3.11 BMS1P1 ZNF558 GPR135 PIK3C3 CLN5 ANGPTL1 EFCAB13 MKLN1 UTS2B ZNF655

Transcription factor: ZNF577 (zinc finger protein 577)
